# retinitis pigmentosa 9

Organism: Homo sapiens
Source: GenCC gene-disease validity submissions

Genes (1):
- RP9 (RP9 pre-mRNA splicing factor): limited (autosomal dominant, ClinGen) PMID:12032732 PMID:15474994; limited (unknown, Labcorp Genetics (formerly Invitae)) PMID:12032732 PMID:15474994; limited (autosomal dominant, PanelApp Australia) PMID:16671097 PMID:16799052; strong (autosomal dominant, G2P) PMID:12032732 PMID:16799052

Identifier: MONDO:0008378
